Set: Rb tumor suppressor/checkpoint signaling in response to DNA damage
Species: Homo sapiens
Database: Enrichr library BioPlanet 2019
Set type: genes taking part in a curated pathway
Resource: https://tripod.nih.gov/bioplanet/

Genes (16):
- RB1 (RB transcriptional corepressor 1)
- E2F1 (E2F transcription factor 1)
- TP53 (tumor protein p53)
- CDC25A (cell division cycle 25A)
- CHEK1 (checkpoint kinase 1)
- CDC25C (cell division cycle 25C)
- ATM (ATM serine/threonine kinase)
- CDC25B (cell division cycle 25B)
- CDKN1A (cyclin dependent kinase inhibitor 1A)
- MYT1 (myelin transcription factor 1)
- RASGRF1 (Ras protein specific guanine nucleotide releasing factor 1)
- CDK1 (cyclin dependent kinase 1)
- WEE1 (WEE1 G2 checkpoint kinase)
- CDK2 (cyclin dependent kinase 2)
- YWHAH (tyrosine 3-monooxygenase/tryptophan 5-monooxygenase activation protein eta)
- CDK4 (cyclin dependent kinase 4)
